Structure: PHAR
Species: Caenorhabditis elegans
Database: WormBase anatomy annotations
Description: Phasmid neurons, probably chemosensory
Identifier: WBbt:0004365
Parent terms: is a lumbar right ganglion neuron; is a PHA; part of phasmid right sensillum

Genes expressed here (104):
- acc-2 (Acetylcholine-gated chloride channel subunit acc-2): WBPaper00049020
- amx-1 (Lysine-specific histone demethylase 1B homolog): WBPaper00050558
- arl-13 (ADP-ribosylation factor-like protein 13B): WBPaper00024444
- arl-6 (ADP-ribosylation factor-like protein 6): WBPaper00024444
- bra-1 (MYND-type domain-containing protein): WBPaper00004784
- ceh-14 (LIM/homeobox protein ceh-14): WBPaper00003981; WBPaper00042307; WBPaper00060123; 1 more
- ceh-19 (Homeobox protein ceh-19): WBPaper00041911; WBPaper00060123
- che-2 (WD_REPEATS_REGION domain-containing protein): WBPaper00003761
- che-3 (Cytoplasmic dynein 2 heavy chain 1): WBPaper00004136
- che-7 (Innexin): WBPaper00034741
- ckr-1 (G-protein coupled receptors family 1 profile domain-containing protein): WBPaper00062141
- clhm-1 (Calcium homeostasis modulator protein): WBPaper00043972
- cnx-1 (Calnexin): WBPaper00026928
- coq-8 (Atypical kinase coq-8, mitochondrial): WBPaper00027036
- daf-4 (Cell surface receptor daf-4;Serine/threonine-protein kinase receptor;receptor protein serine/threonine kinase): uncertain, WBPaper00004282
- del-4 (Amiloride-sensitive sodium channel): WBPaper00053550
- djr-1.2 (Glutathione-independent glyoxalase DJR-1.2): WBPaper00041086
- dkf-1 (Serine/threonine-protein kinase dkf-1): WBPaper00027322
- dmsr-1 (G-protein coupled receptor dmsr-1): WBPaper00050831
- dop-5 (G-protein coupled receptors family 1 profile domain-containing protein): WBPaper00050525
- dop-6 (G-protein coupled receptors family 1 profile domain-containing protein): WBPaper00050525; WBPaper00060815
- dyf-3 (Clusterin-associated protein 1 homolog): WBPaper00024960
- eat-4 (Major facilitator superfamily (MFS) profile domain-containing protein;putative vesicular glutamate transporter eat-4): WBPaper00044482; WBPaper00060815
- egl-43 (Zinc finger protein egl-43): WBPaper00003422
- exc-7 (RRM domain-containing protein): WBPaper00058767
- flp-15 (FMRF-Like Peptide): WBPaper00024197
- flp-34 (FMRF-Like Peptide): WBPaper00059878
- flp-4 (FMRF-Like Peptide): WBPaper00024197
- flp-7 (TPMQRSSMVRF-amide 2): uncertain, WBPaper00024197
- fut-1 (Alpha-(1,3)-fucosyltransferase fut-1): WBPaper00029194
- gcy-12 (Receptor-type guanylate cyclase gcy-12): WBPaper00002839; WBPaper00048635
- gcy-17 (Receptor-type guanylate cyclase gcy-17): WBPaper00027174
- goa-1 (Guanine nucleotide-binding protein G(o) subunit alpha): WBPaper00002141
- gpa-1 (Guanine nucleotide-binding protein alpha-1 subunit): WBPaper00003453; WBPaper00003465; WBPaper00060815
- gpa-13 (Guanine nucleotide-binding protein alpha-13 subunit): WBPaper00003465; WBPaper00060815
- gpa-14 (Guanine nucleotide-binding protein alpha-14 subunit): WBPaper00003465
- gpa-15 (Guanine nucleotide-binding protein alpha-15 subunit): WBPaper00003465
- gpa-2 (Guanine nucleotide-binding protein alpha-2 subunit): WBPaper00002707
- gpa-3 (Guanine nucleotide-binding protein alpha-3 subunit): WBPaper00002707; WBPaper00024365; WBPaper00060815
- gpa-6 (Guanine nucleotide-binding protein alpha-6 subunit): WBPaper00024365
- hlh-29 (BHLH domain-containing protein): WBPaper00029063
- ida-1 (Receptor-type tyrosine-protein phosphatase-like ida-1): WBPaper00004433
- ift-81 (Intraflagellar transport protein 81 homolog): WBPaper00030726
- inx-13 (Innexin): WBPaper00034741
- inx-19 (Innexin-19): WBPaper00041675; WBPaper00060815
- kqt-3 (Potassium voltage-gated channel subfamily KQT member 1): WBPaper00025059
- lin-11 (Protein lin-11): WBPaper00003025; WBPaper00060815
- lin-41 (Protein lin-41): WBPaper00061922
- lite-1 (High-energy light unresponsive protein 1): WBPaper00046411
- mapk-15 (Mitogen-activated protein kinase 15): WBPaper00051560; WBPaper00053550
- mec-12 (Detyrosinated tubulin alpha-3 chain): WBPaper00064660
- mir-124 (ncRNA): WBPaper00035973
- mir-234 (ncRNA): WBPaper00056892
- mks-5 (Protein fantom): WBPaper00039789
- myrf-1 (Myelin regulatory factor homolog 1, N-terminal): WBPaper00040293
- ncr-1 (NPC intracellular cholesterol transporter 1 homolog 1): WBPaper00024550
- ncs-1 (Neuronal calcium sensor 1): WBPaper00004666
- nekl-1 (non-specific serine/threonine protein kinase): WBPaper00049300
- nlp-14 (Neuropeptide-Like Protein): WBPaper00004975; WBPaper00003915; WBPaper00042229
- nlp-58 (Neuropeptide-Like Protein): WBPaper00061368
- nlp-7 (Neuropeptide-like protein 7): WBPaper00003915; WBPaper00004975; WBPaper00035424
- nphp-1 (Nephrocystin-1-like protein): WBPaper00024994; WBPaper00025076
- nphp-4 (uncharacterized protein): WBPaper00024994; WBPaper00025076
- npr-1 (Neuropeptide receptor npr-1): WBPaper00005512
- npr-5 (G-protein coupled receptors family 1 profile domain-containing protein): WBPaper00033064
- ocr-2 (Ion transport domain-containing protein): WBPaper00005350; WBPaper00060815
- odr-3 (Guanine nucleotide-binding protein alpha-17 subunit): uncertain, WBPaper00024365
- odr-4 (Odorant response abnormal protein 4): WBPaper00003063; WBPaper00044965
- odr-8 (Ufm1-specific protease): WBPaper00044965
- osm-10 (Major sperm protein): WBPaper00003360; WBPaper00003408; WBPaper00060815
- osm-3 (Osmotic avoidance abnormal protein 3): WBPaper00002154
- osm-6 (Intraflagellar transport protein 52 C-terminal domain-containing protein): WBPaper00002980
- osm-9 (Ion transport domain-containing protein): WBPaper00002930
- pdf-1 (Pigment dispersing factor homolog pdf-1): WBPaper00035124
- pdf-2 (Pigment dispersing factor homolog pdf-2): WBPaper00035124
- pdfr-1 (Calcitonin receptor-like protein 1): WBPaper00031656; WBPaper00041718
- peli-1 (Protein pellino): WBPaper00040183
- pkc-1 (Protein kinase C;Protein kinase C-like 1B): WBPaper00001919
- pnc-1 (nicotinamidase): WBPaper00045161
- rgs-3 (RGS domain-containing protein;Regulator of G-protein signaling rgs-3): WBPaper00028963
- ser-3 (G-protein coupled receptors family 1 profile domain-containing protein): WBPaper00028562
- sgk-1 (Serine/threonine-protein kinase sgk-1): WBPaper00013413
- sid-3 (Tyrosine-protein kinase sid-3): WBPaper00044287
- snai-1 (C2H2-type domain-containing protein): WBPaper00044287
- sra-12 (Serpentine receptor class alpha-12): uncertain, WBPaper00060815
- sra-39 (Serpentine receptor class alpha-39): WBPaper00024667
- srab-20 (Serpentine Receptor, class AB (Class A-like)): WBPaper00024667
- srb-6 (Serpentine receptor class beta-6): WBPaper00002314; WBPaper00026633; WBPaper00060815
- srd-16 (G-protein coupled receptors family 1 profile domain-containing protein): WBPaper00024671
- srg-13 (Serpentine receptor class gamma-13): WBPaper00002314; WBPaper00055112
- srh-15 (Serpentine Receptor, class H): WBPaper00053510; WBPaper00060815
- srh-18 (Serpentine Receptor, class H): WBPaper00045214
- srh-74 (Serpentine Receptor, class H): WBPaper00050558
- srh-79 (Serpentine Receptor, class H): WBPaper00053510; WBPaper00060815
- srp-2 (Serpin domain-containing protein): WBPaper00006476
- srx-105 (7TM GPCR serpentine receptor class x (Srx) domain-containing protein): WBPaper00053510; WBPaper00060815
- sul-2 (Sulfatase N-terminal domain-containing protein): WBPaper00060837
- tax-6 (Serine/threonine-protein phosphatase 2B catalytic subunit): WBPaper00005148
- tbb-4 (Tubulin beta-4 chain): WBPaper00036195
- tmc-1 (Transmembrane channel-like protein 1): WBPaper00041946
- trpa-1 (Ion transport domain-containing protein;Transient receptor potential cation channel subfamily A member 1 homolog): WBPaper00029313
- tub-1 (Tubby protein homolog 1): WBPaper00026699
- unc-103 (Cyclic nucleotide-binding domain-containing protein;Potassium voltage-gated channel unc-103): WBPaper00005799
- unc-9 (Innexin;Innexin unc-9): WBPaper00034741

Genes expressed here: WBPaper00060815 (5):
- gpa-11 (Guanine nucleotide-binding protein alpha-11 subunit)
- arrd-4 (Arrestin C-terminal-like domain-containing protein)
- gpc-1 (Guanine nucleotide-binding protein subunit gamma)
- gpa-18 (G Protein, Alpha subunit)
- lad-2 (Ig-like domain-containing protein;Neuroglian)

Genes expressed here: WBPaper00024994 (7):
C33A12.4, dyf-11, jbts-14, K07C11.10, maph-9, R102.2, Y55D5A.1

Genes expressed here: WBPaper00053510 (31):
sri-26, srz-45, str-114, srh-269, str-90, sru-2, srxa-7, srh-270, srv-27, srh-130, srw-145, sre-27, srab-8, srg-25, srz-1, srh-218, sru-12, srh-211, sri-21, str-84, srb-17, srd-10, srab-11, srsx-28, sru-30,
srsx-29, sra-14, srh-71, srx-14, srm-2, sre-43

Genes expressed here: WBPaper00060123 (18):
ceh-74, ceh-100, ceh-44, ceh-20, ceh-48, ceh-23, ceh-58, ceh-89, unc-62, nsy-7, ceh-82, ceh-39, zfh-2, ceh-41, ceh-21, ceh-88, ceh-38, ceh-30

Genes expressed here: uncertain, WBPaper00053510 (6):
- srab-9 (Serpentine Receptor, class AB (Class A-like))
- srh-240 (Serpentine Receptor, class H)
- srh-5 (Serpentine Receptor, class H)
- srh-7 (Serpentine Receptor, class H)
- sri-5 (Serpentine Receptor, class H;Serpentine Receptor, class T)
- srt-70 (Serpentine Receptor, class T)
